Ctenomys argentinus: curated Gene Ontology annotations
Source: UniProt-GOA
Evidence codes: ISS sequence or structural similarity

mitochondrial inner membrane (cellular component, GO:0005743)
- MT-CYB (Cytochrome b): located in, ISS
